Organism: Bos taurus
Source: Gene Ontology annotations
Aspect: biological process
Evidence codes: IBA biological aspect of ancestor; IEA electronic annotation

Genes annotated directly (2):
- GSDMD (gasdermin D): involved in, IEA
- GSDME (gasdermin E): involved in, IBA

Further genes annotated to more specific terms (1):
- GZMO (granyme O)

GO term: pyroptotic cell death
A inflammatory cell death process associated with the generation of pyrogenic mediators that result from the activation of gasdermins.
Identifier: GO:0141201
Parent terms: is a programmed cell death; is a pyroptotic inflammatory response
Child terms with annotated genes: cytotoxic T cell pyroptotic cell death (1)
